Set: PMC5839215-CRE2-2-208-s001.xls-PPD1 adjusted-Gene GLI1
Species: Homo sapiens
Database: Enrichr library Rummagene transcription factors
Study: PMC5839215
Set type: gene sets mined from supplementary tables of open-access papers
Resource: https://rummagene.com/

Genes (22):
- SYN1 (synapsin I)
- MMP13 (matrix metallopeptidase 13)
- IL6 (interleukin 6)
- DDX39B (DExD-box helicase 39B)
- MMP8 (matrix metallopeptidase 8)
- IL1RN (interleukin 1 receptor antagonist)
- CD28 (CD28 molecule)
- IL10 (interleukin 10)
- SOD2 (superoxide dismutase 2)
- MPO (myeloperoxidase)
- FCGR2A (Fc gamma receptor IIa)
- MMP3 (matrix metallopeptidase 3)
- MMP2 (matrix metallopeptidase 2)
- TLR4 (toll like receptor 4)
- ELANE (elastase, neutrophil expressed)
- NFKBIL1 (NFKB inhibitor like 1)
- IL1B (interleukin 1 beta)
- MMP9 (matrix metallopeptidase 9)
- LTA (lymphotoxin alpha)
- TNF (tumor necrosis factor)
- NCR3 (natural cytotoxicity triggering receptor 3)
- IL1A (interleukin 1 alpha)
